Organism: Homo sapiens
Source: Harmonizome dataset Pathway Commons Protein-Protein Interactions
Set type: interacting protein
Association: protein-protein associations from low-throughput or high-throughput protein-protein interaction data
Measurement: association by data aggregation

Genes (7):
APP, CACNA1A, GSK3B, NOL12, POT1, PRNP, SNCA

Gene set: KIAA1191
KIAA1191.  (NCBI Entrez Gene Database, 57179)
Link: http://www.ncbi.nlm.nih.gov/gene/57179
